# cerebellar mossy fiber

Organism: Canis lupus familiaris
Source: Gene Ontology annotations
Aspect: cellular component
Evidence codes: IEA electronic annotation

An axon arising from cerebellar projecting cells in the cochlea, vestibular nuclei, spinal cord, reticular formation, cerebellar nuclei and basilar pontine nuclei. Mossy fibers enter through all three cerebellar peduncles and send collaterals to the deep cerebellar nuclei, then branch in the white matter and terminate in the granule cell layer. Through this branching, a given mossy fiber can innervate several folia. Mossy fibers synapse on granule cells. The synaptic contacts are made at enlargements along the length of the mossy fiber called mossy fiber rosettes. The enlargements of the rosettes give the axons a mossy-looking appearance in Golgi stained preparations.

Genes annotated directly (3):
- DAB2IP (DAB2 interacting protein): located in, IEA
- LRRC4B (leucine rich repeat containing 4B): located in, IEA
- NFIB (nuclear factor I B): located in, IEA

Identifier: GO:0044300
Synonyms: cerebellar mossy fibre
Parent terms: is a axon
